# vacuole fusion, non-autophagic

Organism: Schizosaccharomyces pombe
Source: Gene Ontology annotations
Aspect: biological process
Evidence codes: IBA biological aspect of ancestor; IMP mutant phenotype; ISO sequence orthology; ISS sequence or structural similarity

The fusion of two vacuole membranes to form a single vacuole.

Genes annotated directly (7):
- pbi2 (proteinase B inhibitor Pbi2): involved in, IBA
- vps1 (dynamin family protein Vps1): involved in, IMP PMID:19643199
- vps16 (HOPS complex subunit Vps16): involved in, IBA
- vps33 (tethering complex ATP-binding subunit VPS33): involved in, IMP PMID:12868054
- vps41 (HOPS complex subunit Vps41): involved in, ISS
- ykt6 (SNARE protein Ykt6): involved in, IBA
- ypt7 (GTPase Ypt7): involved in, IMP PMID:16357443

Genes annotated directly: involved in, ISO (5):
- vps11 (HOPs complex subunit Pep5/Vps11)
- pfa3 (palmitoyltransferase Pfa3)
- sec17 (alpha SNAP)
- vac8 (protein Vac8)
- pfa5 (palmitoyltransferase Pfa5)

Identifier: GO:0042144
Synonyms: homotypic vacuole fusion; homotypic vacuole fusion (non-autophagic); homotypic vacuole fusion, non-autophagic; vacuole fusion (non-autophagic)
Parent terms: is a vacuole fusion
